Organism: Homo sapiens
Source: GenCC gene-disease validity submissions

Genes (1):
- CHRNG (cholinergic receptor nicotinic gamma subunit): definitive (autosomal recessive, ClinGen) PMID:12101101 PMID:16826520

Disease: CHRNG-associated hypo-akinesia disorder of prenatal onset
Identifier: MONDO:0100158
